Organism: Homo sapiens
Source: KEA3, GTEx.coexp library
Content: genes co-expressed with the kinase across GTEx samples

Co-expressed genes (300):
ABCE1, ABCF1, ABT1, ACTL6A, ACTR3, ADAT1, ADAT3, ADPRS, AEN, ALG3, ALYREF, ANKLE2, APEX2, APLF, AQR, ASCC3, ASXL2, ATG101, BACH1, BAZ1A, BCDIN3D, BLOC1S4, BRIX1, BRMS1, BYSL,
C14orf119, C18orf21, C3orf38, CARS1, CCDC137, CCDC71, CCT5, CCT6A, CDCA4, CDK12, CDK7, CENPBD1P, CENPL, CHAMP1, CHIC2, CHTF8, CLP1, CNOT10, COG8, CPSF2, CPSF3, CSNK1G1, CSTF1, CTDP1, CTR9,
DAXX, DCAF10, DCAF13, DCTN5, DCUN1D5, DDX21, DDX28, DDX49, DHX8, DKC1, DNAJC14, DNAJC2, DNTTIP2, DOLK, DR1, DUS2, DUSP11, EEF2KMT, EFL1, EFTUD2, EIF1AD, EIF2S1, EIF2S2, EIF3B, EIF4A1,
EIF4G1, EIF5A, EIF6, EMC8, EMG1, ETF1, EXOSC3, FAAP24, FAF2, FAM86C1P, FBXO22, FDXACB1, FIP1L1, FKBPL, G3BP1, GAR1, GART, GCC1, GEMIN6, GLRX3, GMEB1, GNAI3, GNL2, GOLGA5, GPN1,
GRWD1, GTF2E1, GTF2H1, GTF3C4, GTPBP4, HARBI1, HEATR1, HNRNPAB, HNRNPF, HPS6, ILF2, INTS5, INTS7, KPNB1, KTI12, LCMT2, LLPH, LRR1, LRRC42, LSG1, LSM12, LTV1, LYPLA1, LYRM4-AS1, MAD2L1BP,
MAGOH, MAK16, MED1, MED18, MED19, MED31, MED6, MED8, METTL13, METTL2A, MFAP1, MGAT2, MOCS3, MRM2, MRPL36, MRPL42, MYCBP, NAA15, NAIF1, NANP, NIFK, NIP7, NIPA2, NOL10, NOL11,
NOM1, NOP14, NOP16, NOP2, NPM3, NRBP1, NUDT1, NUFIP1, NUP35, NUP37, NUP50, NUP62, NUP88, NXT1, ORMDL2, PA2G4, PALB2, PARS2, PBDC1, PDCD11, PES1, PHF23, PHF5A, PINX1, PLIN3,
PMM2, PNO1, POLH, POLR1B, POLR1C, POLR1F, POLR1H, POLR2D, POLR3C, POLR3D, POP4, PPAN, PPP4C, PRKDC, PRMT5, PRPF4, PSMD5, PSMD9, PSME3, PTRH2, PUM3, PUS1, PUSL1, QTRT2, RAB35,
RAD23B, RAMAC, RBM7, RCC1, RFWD3, RHBDD1, RIOK1, RIOK2, RPF1, RPL26L1, RPP38, RPP40, RPUSD2, RRP1B, RRP36, RRP9, RSPRY1, RUVBL1, SAAL1, SEC23IP, SERBP1, SF3B4, SHQ1, SLC30A6, SLC61A1,
SMG8, SNIP1, SNRNP40, SNRPB, SNW1, SPRTN, SPTY2D1, SRP72, STXBP5, TAF1B, TFIP11, TGS1, THG1L, THUMPD3, TIGAR, TIPRL, TMA16, TMEM185B, TNPO3, TOE1, TRIAP1, TRIM13, TRMT5, TRMT6, TSR1,
TSSC4, TTC27, TTI2, TUT7, TWNK, UBIAD1, UCK2, UFD1, UFSP1, UMPS, UQCC4, UTP14A, UTP15, UTP18, UTP25, UTP3, VPS25, WAPL, WDR3, WDR4, WDR43, WDR46, WDR53, WDR74, XPO5,
YARS2, YRDC, YTHDF2, ZBTB24, ZBTB39, ZDHHC5, ZNF264, ZNF35, ZNF398, ZNF408, ZNF410, ZNF416, ZNF526, ZNF557, ZNF574, ZNF668, ZNF778, ZNF79, ZNF800, ZNF805, ZNF813, ZNF830, ZNHIT2, ZPR1, ZW10

Kinase: TP53RK (TP53 regulating kinase)
